ubiquitin conjugating enzyme activity
Xenopus laevis, Gene Ontology annotations

Isoenergetic transfer of ubiquitin from one protein to another via the reaction X-ubiquitin + Y = Y-ubiquitin + X, where both the X-ubiquitin and Y-ubiquitin linkages are thioester bonds between the C-terminal glycine of ubiquitin and a sulfhydryl side group of a cysteine residue.

Identifier: GO:0061631
Parent terms: is a ubiquitin-protein transferase activity; is a ubiquitin-like protein conjugating enzyme activity
Aspect: molecular function
Evidence codes: IEA electronic annotation

Genes annotated directly: enables, IEA (41):
- ube2j2.L (ubiquitin conjugating enzyme E2 J2 L homeolog)
- ube2c.L (ubiquitin conjugating enzyme E2 C L homeolog)
- cdc34.S (cell division cycle 34 S homeolog)
- cdc34.L (cell division cycle 34 L homeolog)
- ube2w.S (ubiquitin conjugating enzyme E2W (putative) S homeolog)
- birc6.S (baculoviral IAP repeat containing 6 S homeolog)
- ube2a.L (ubiquitin conjugating enzyme E2 A L homeolog)
- ube2g2.L (ubiquitin conjugating enzyme E2 G2 L homeolog)
- ube2g1.S (ubiquitin conjugating enzyme E2 G1 S homeolog)
- ube2e1.L (ubiquitin conjugating enzyme E2 E1 L homeolog)
- ube2l3.L (ubiquitin conjugating enzyme E2 L3 L homeolog)
- ube2t.S (ubiquitin conjugating enzyme E2T S homeolog)
- ube2r2.L (ubiquitin conjugating enzyme E2 R2 L homeolog)
- ube2s.S (ubiquitin conjugating enzyme E2 S S homeolog)
- ube2o.S (ubiquitin conjugating enzyme E2 O S homeolog)
- ube2k.L (ubiquitin conjugating enzyme E2 K L homeolog)
- ube2c.S (ubiquitin conjugating enzyme E2 C S homeolog)
- ube2e2.S (ubiquitin conjugating enzyme E2E 2 S homeolog)
- ube2d3.L (ubiquitin conjugating enzyme E2 D3 L homeolog)
- ube2e3.S (ubiquitin conjugating enzyme E2 E3 S homeolog)
- ube2g1.L (ubiquitin conjugating enzyme E2 G1 L homeolog)
- ube2ql1.S (ubiquitin conjugating enzyme E2 QL1 S homeolog)
- ube2z.S (ubiquitin conjugating enzyme E2Z S homeolog)
- ube2z.L (ubiquitin conjugating enzyme E2Z L homeolog)
- ube2j2.S (ubiquitin conjugating enzyme E2 J2 S homeolog)
- ube2b.L (ubiquitin conjugating enzyme E2 B L homeolog)
- ube2e2.L (ubiquitin conjugating enzyme E2E 2 L homeolog)
- ube2a.S (ubiquitin conjugating enzyme E2 A S homeolog)
- ube2q2.S (ubiquitin conjugating enzyme E2Q family member 2 S homeolog)
- ube2r2.S (ubiquitin conjugating enzyme E2 R2 S homeolog)
- ube2q2.L (ubiquitin conjugating enzyme E2Q family member 2 L homeolog)
- ube2h.S (ubiquitin conjugating enzyme E2 H S homeolog)
- ube2d1.L (ubiquitin conjugating enzyme E2 D1 L homeolog)
- ube2d4.L (ubiquitin conjugating enzyme E2 D4 L homeolog)
- ube2k.S (ubiquitin conjugating enzyme E2 K S homeolog)
- ube2b.S (ubiquitin conjugating enzyme E2 B S homeolog)
- birc6.L (baculoviral IAP repeat containing 6 L homeolog)
- ube2ql1.L (ubiquitin conjugating enzyme E2 QL1 L homeolog)
- ube2e3.L (ubiquitin conjugating enzyme E2 E3 L homeolog)
- ube2h.L (ubiquitin conjugating enzyme E2 H L homeolog)
- ube2s.L (ubiquitin conjugating enzyme E2 S L homeolog)
